BIOCARTA_PLCE_PATHWAY
Homo sapiens, MSigDB C2, Enrichment Map gene sets

Genes (8):
- PRKAR1B (protein kinase cAMP-dependent type I regulatory subunit beta)
- PRKACG (protein kinase cAMP-activated catalytic subunit gamma)
- PLCE1 (phospholipase C epsilon 1)
- ADCY1 (adenylate cyclase 1)
- PTGER1 (prostaglandin E receptor 1)
- PRKAR1A (protein kinase cAMP-dependent type I regulatory subunit alpha)
- RAP2B (RAP2B, member of RAS oncogene family)
- ADRB2 (adrenoceptor beta 2)
